Organism: Homo sapiens
Source: Harmonizome dataset GO Biological Process Annotations 2015
Set type: biological process

Genes (2):
HES3 HES1

Gene set: oculomotor nerve development
The process whose specific outcome is the progression of the oculomotor nerve over time, from its formation to the mature structure. This motor nerve innervates all extraocular muscles except the superior oblique and the lateral rectus muscles. The superior division supplies the levator palpebrae superioris and superior rectus muscles. The inferior division supplies the medial rectus, inferior rectus and inferior oblique muscles. This nerve also innervates the striated muscles of the eyelid. Pupillary constriction and lens movement are mediated by this nerve for near vision. In the orbit the inferior division sends branches that enter the ciliary ganglion where they form functional contacts (synapses) with the ganglion cells. The ganglion cells send nerve fibers into the back of the eye where they travel to ultimately innervate the ciliary muscle and the constrictor pupillae muscle. (Gene Ontology, GO_0021557)
Link: http://amigo.geneontology.org/amigo/term/GO:0021557
